# Coronary Artery Disease

Organism: Homo sapiens
Source: DisGeNET, curated associations
Class: Disease or Syndrome

Associated genes (65):
- TERT (telomerase reverse transcriptase): score 0.52; CTD, GENOMICS_ENGLAND; 3 papers
- ABO (ABO, alpha 1-3-N-acetylgalactosaminyltransferase and alpha 1-3-galactosyltransferase): score 0.50; CTD; 1 papers
- CDKN2B (cyclin dependent kinase inhibitor 2B): score 0.50; CTD; 1 papers
- LDLR (low density lipoprotein receptor): score 0.50; CTD; 2 papers
- LPA (lipoprotein(a)): score 0.50; CTD; 2 papers
- NOS3 (nitric oxide synthase 3): score 0.50; CTD; 4 papers
- TCF21 (transcription factor 21): score 0.50; CTD; 2 papers
- ANGPTL4 (angiopoietin like 4): score 0.50; CTD; 1 papers
- APOA5 (apolipoprotein A5): score 0.50; CTD; 1 papers
- PHACTR1 (phosphatase and actin regulator 1): score 0.50; CTD; 3 papers
- PCSK9 (proprotein convertase subtilisin/kexin type 9): score 0.50; CTD; 2 papers
- PECAM1 (platelet and endothelial cell adhesion molecule 1): score 0.49; CTD; 1 papers
- PLPP3 (phospholipid phosphatase 3): score 0.49; CTD; 1 papers
- JCAD (junctional cadherin 5 associated): score 0.47; CTD; 1 papers
- SH2B3 (SH2B adaptor protein 3): score 0.46; CTD; 1 papers
- ZC3HC1 (zinc finger C3HC-type containing 1): score 0.46; CTD; 1 papers
- GUCY1A1 (guanylate cyclase 1 soluble subunit alpha 1): score 0.45; CTD; 1 papers
- LIPA (lipase A, lysosomal acid type): score 0.45; CTD; 1 papers
- MRAS (muscle RAS oncogene homolog): score 0.45; CTD; 1 papers
- ABCG8 (ATP binding cassette subfamily G member 8): score 0.45; CTD; 1 papers
- MIA3 (MIA SH3 domain ER export factor 3): score 0.44; CTD; 1 papers
- ATP2B1 (ATPase plasma membrane Ca2+ transporting 1): score 0.43; CTD; 1 papers
- LMOD1 (leiomodin 1): score 0.41; CTD; 1 papers
- WDR12 (WD repeat domain 12): score 0.41; CTD; 1 papers
- HHIPL1 (HHIP like 1): score 0.41; CTD; 1 papers
- APOA1 (apolipoprotein A1): score 0.40; CTD; 1 papers
- APOC3 (apolipoprotein C3): score 0.40; CTD; 1 papers
- CRP (C-reactive protein): score 0.40; CTD; 1 papers
- ACE (angiotensin I converting enzyme): score 0.40; CTD; 1 papers
- ESR1 (estrogen receptor 1): score 0.40; CTD; 2 papers
- HMOX1 (heme oxygenase 1): score 0.40; CTD; 1 papers
- LTA (lymphotoxin alpha): score 0.40; CTD; 1 papers
- MMP3 (matrix metallopeptidase 3): score 0.40; CTD; 1 papers
- PON1 (paraoxonase 1): score 0.40; CTD; 3 papers
- PTGS2 (prostaglandin-endoperoxide synthase 2): score 0.40; CTD; 1 papers
- SORT1 (sortilin 1): score 0.40; CTD; 1 papers
- CCL2 (C-C motif chemokine ligand 2): score 0.40; CTD; 2 papers
- CXCL12 (C-X-C motif chemokine ligand 12): score 0.40; CTD; 1 papers
- TLR4 (toll like receptor 4): score 0.40; CTD; 1 papers
- VEGFA (vascular endothelial growth factor A): score 0.40; CTD; 2 papers
- KL (klotho): score 0.40; CTD; 1 papers
- GDF15 (growth differentiation factor 15): score 0.40; CTD; 1 papers
- PROCR (protein C receptor): score 0.40; CTD; 1 papers
- ADAMTS7 (ADAM metallopeptidase with thrombospondin type 1 motif 7): score 0.40; CTD; 1 papers
- MIR146A (microRNA 146a): score 0.40; CTD; 1 papers
- IRS1 (insulin receptor substrate 1): score 0.39; CTD; 1 papers
- GNB3 (G protein subunit beta 3): score 0.38; CTD; 1 papers
- ADTRP (androgen dependent TFPI regulating protein): score 0.37; CTD; 1 papers
- CD40LG (CD40 ligand): score 0.36; CTD; 1 papers
- TRIB1 (tribbles pseudokinase 1): score 0.36; CTD; 1 papers
- ESR2 (estrogen receptor 2): score 0.35; CTD; 1 papers
- NPPB (natriuretic peptide B): score 0.35; CTD; 1 papers
- APCS (amyloid P component, serum): score 0.34; CTD; 1 papers
- EPO (erythropoietin): score 0.34; CTD; 1 papers
- IRAK1 (interleukin 1 receptor associated kinase 1): score 0.33; CTD; 1 papers
- PAPPA (pappalysin 1): score 0.33; CTD; 1 papers
- DDAH2 (DDAH family member 2, ADMA-independent): score 0.33; CTD; 1 papers
- TRAF6 (TNF receptor associated factor 6): score 0.32; CTD; 1 papers
- ABCG5 (ATP binding cassette subfamily G member 5): score 0.32; CTD; 2 papers
- PDGFD (platelet derived growth factor D): score 0.32; CTD; 1 papers
- MIR146B (microRNA 146b): score 0.32; CTD; 1 papers
- NAT2 (N-acetyltransferase 2): score 0.31; CTD; 1 papers
- ANKS1A (ankyrin repeat and sterile alpha motif domain containing 1A): score 0.31; CTD; 1 papers
- MRPS6 (mitochondrial ribosomal protein S6): score 0.30; CTD; 1 papers
- HECTD4 (HECT domain E3 ubiquitin protein ligase 4): score 0.30; CTD; 1 papers

UMLS: C1956346
